ZNF233 (Homo sapiens): relations recorded in curated interaction databases

ZNF233 interacts with CACNA1A (IntAct/BioGRID) [PMID 21078624]; CUL3 (BioGRID) [PMID 35563538]; SCHIP1 (IntAct) [PMID 20195357].